Disease: Coronary Disease
Species: Mus musculus
Database: Rat Genome Database disease ontology annotations
Description: An imbalance between myocardial functional requirements and the capacity of the CORONARY VESSELS to supply sufficient blood flow. It is a form of MYOCARDIAL ISCHEMIA (insufficient blood supply to the heart muscle) caused by a decreased capacity of the coronary vessels.
Identifier: DOID:9000528
Synonyms: CHD; Coronary Diseases; coronary heart disease; coronary heart diseases; MMP3-RELATED CONDITION
Parent terms: is a Myocardial Ischemia
Child terms with annotated genes: coronary aneurysm (6); coronary artery disease (610); coronary stenosis (39); Coronary Occlusion (2)
Further genes annotated only to more specific terms: 533
Evidence codes: IMP mutant phenotype; ISO sequence orthology

Genes annotated directly (105):
- Adipoq (adiponectin, C1Q and collagen domain containing): ISO PMID:22019747 | disease progression, ISO PMID:22207678
- Mif (macrophage migration inhibitory factor (glycosylation-inhibiting factor)): ISO PMID:20367970
- Abca1 (ATP-binding cassette, sub-family A member 1): ISO from ClinVar
- Vkorc1 (vitamin K epoxide reductase complex, subunit 1): ISO from CTD PMID:16549638
- Cd14 (CD14 antigen): ISO PMID:10831941
- Ccr5 (C-C motif chemokine receptor 5): resistance, ISO PMID:16055130
- Ada (adenosine deaminase): ISO PMID:17259686
- Gp6 (glycoprotein 6 platelet): ISO PMID:31783053 | exacerbates, ISO PMID:20049463 | treatment, ISO PMID:17105818
- Myh15 (myosin, heavy chain 15): ISO PMID:18073581
- Igfals (insulin-like growth factor binding protein, acid labile subunit): ISO PMID:15521962
- Hnf1a (HNF1 homeobox A): ISO from CTD PMID:28869590
- Hmox1 (heme oxygenase 1): ISO PMID:15869055
- Ephx2 (epoxide hydrolase 2, cytoplasmic): ISO PMID:16595607
- Apoe (apolipoprotein E): ISO from CTD PMID:10736278 | onset, ISO PMID:11862316
- Nos2 (nitric oxide synthase 2, inducible): ISO PMID:36937936
- Rbp4 (retinol binding protein 4, plasma): ISO PMID:23584360
- Fgf2 (fibroblast growth factor 2): ISO PMID:15451784
- Kdr (kinase insert domain protein receptor): ISO PMID:16139132
- Ace2 (angiotensin converting enzyme 2): susceptibility, ISO PMID:18753062
- Apoc3 (apolipoprotein C-III): ISO from ClinVar PMID:11060345 | susceptibility, ISO PMID:17654446
- Igfbp5 (insulin-like growth factor binding protein 5): ISO PMID:15521962
- Zc3hc1 (zinc finger, C3HC type 1): ISO from CTD PMID:28869590
- Cyba (cytochrome b-245, alpha polypeptide): ISO PMID:10488959
- Mlxip (MLX interacting protein): susceptibility, ISO PMID:23840567
- Vwf (Von Willebrand factor): ISO PMID:11864703
- Gp1ba (glycoprotein 1b, alpha polypeptide): ISO PMID:14592833
- Lepr (leptin receptor): onset, ISO PMID:29848931
- Pon1 (paraoxonase 1): ISO from CTD PMID:16353344; ISO PMID:9215303 | severity, ISO PMID:19005291
- Apob (apolipoprotein B): ISO from ClinVar; ISO from CTD PMID:17658632
- Lpl (lipoprotein lipase): ISO PMID:27000070
- Thbd (thrombomodulin): ISO PMID:17200788
- Retn (resistin): ISO PMID:17175295
- Adamts13 (ADAM metallopeptidase with thrombospondin type 1 motif 13): ISO PMID:12670342; ISO from ClinVar PMID:25741868
- Vegfa (vascular endothelial growth factor A): ISO PMID:16139132
- Ace (angiotensin I converting enzyme): ISO from CTD PMID:8170965 | susceptibility, ISO PMID:9488209
- Pla2g7 (phospholipase A2, group VII (platelet-activating factor acetylhydrolase, plasma)): ISO PMID:15699277; ISO from CTD PMID:21356620
- Kat2b (K(lysine) acetyltransferase 2B): severity, ISO PMID:21062767
- Nr1h3 (nuclear receptor subfamily 1, group H, member 3): exacerbates, ISO PMID:16252156; ISO PMID:19211025
- Hmgcr (3-hydroxy-3-methylglutaryl-Coenzyme A reductase): disease progression, ISO PMID:15809366
- Abo (ABO, alpha 1-3-N-acetylgalactosaminyltransferase and alpha 1-3-galactosyltransferase): ISO from ClinVar PMID:25741868
- Abcg8 (ATP binding cassette subfamily G member 8): ISO from ClinVar PMID:11099417
- Tcf7l2 (transcription factor 7 like 2, T cell specific, HMG box): ISO from CTD PMID:28869590
- Hp (haptoglobin): severity, ISO PMID:16673012
- Mmp1a (matrix metallopeptidase 1a (interstitial collagenase)): susceptibility, ISO PMID:14499230
- Cyp2j9 (cytochrome P450, family 2, subfamily j, polypeptide 9): resistance, ISO PMID:17429317
- Kalrn (kalirin, RhoGEF kinase): ISO from ClinVar PMID:25741868
- Ccdc92 (coiled-coil domain containing 92): ISO from CTD PMID:28869590
- Irf8 (interferon regulatory factor 8): susceptibility, ISO PMID:23661672
- Lrp1 (low density lipoprotein receptor-related protein 1): susceptibility, ISO PMID:15121769
- Dab2ip (disabled 2 interacting protein): ISO PMID:21444365
- Abcg5 (ATP binding cassette subfamily G member 5): ISO from CTD PMID:19060911; ISO from ClinVar PMID:34969652
- Mb (myoglobin): severity, ISO PMID:15976963
- Agxt2 (alanine-glyoxylate aminotransferase 2): ISO PMID:24834905
- Adamts7 (ADAM metallopeptidase with thrombospondin type 1 motif 7): ISO from ClinVar PMID:25741868
- F12 (coagulation factor XII (Hageman factor)): ISO PMID:18021303
- Ager (advanced glycosylation end product-specific receptor): ISO PMID:20685687 | susceptibility, ISO PMID:23396398
- Irs1 (insulin receptor substrate 1): ISO from CTD PMID:28869590
- Flt1 (FMS-like tyrosine kinase 1): ISO PMID:16139132
- Mras (muscle and microspikes RAS): ISO from CTD PMID:28869590
- Serpinf2 (serine (or cysteine) peptidase inhibitor, clade F, member 2): ISO PMID:15771120
- Esr2 (estrogen receptor 2 (beta)): ISO from CTD PMID:17367797
- Itgb3 (integrin beta 3): ISO PMID:10583927
- Lgals2 (lectin, galactose-binding, soluble 2): susceptibility, ISO PMID:17040205
- Mmp3 (matrix metallopeptidase 3): ISO from CTD; ISO from ClinVar PMID:28492532 | susceptibility, ISO from OMIM
- Mmp1b (matrix metallopeptidase 1b (interstitial collagenase)): susceptibility, ISO PMID:14499230
- Apoc2 (apolipoprotein C2): susceptibility, ISO PMID:7590197
- Rtel1 (regulator of telomere elongation helicase 1): ameliorates, ISO PMID:30623606
- Dnah11 (dynein, axonemal, heavy chain 11): ISO from CTD PMID:19060911
- Lipc (lipase C, hepatic type): susceptibility, ISO PMID:16570154
- Mttp (microsomal triglyceride transfer protein): susceptibility, ISO PMID:15136504
- Glul (glutamate-ammonia ligase): ISO PMID:23982368
- Igf1 (insulin-like growth factor 1): ISO PMID:15521962
- Maco1 (macoilin 1): ISO from CTD PMID:19060911
- Cd40lg (CD40 ligand): treatment, ISO PMID:23819214
- Hspd1 (heat shock protein 1 (chaperonin)): ISO PMID:12059985
- Mthfr (methylenetetrahydrofolate reductase): ISO from CTD PMID:16792904
- Pecam1 (platelet/endothelial cell adhesion molecule 1): ISO from ClinVar
- Igfbp3 (insulin-like growth factor binding protein 3): ISO PMID:15521962
- Agtr1a (angiotensin II receptor, type 1a): susceptibility, ISO PMID:9456365
- Il18 (interleukin 18): ISO from ClinVar PMID:25741868
- Selp (selectin, platelet): ISO PMID:11597943
- Ppbp (pro-platelet basic protein): ISO PMID:35734636
- Oaz1 (ornithine decarboxylase antizyme 1): susceptibility, ISO PMID:17761941
- Pltp (phospholipid transfer protein): susceptibility, ISO PMID:14695459
- Adrb3 (adrenergic receptor, beta 3): ISO PMID:10421225; ISO from GAD PMID:15118671 | susceptibility, ISO PMID:20536507
- Cyp2j6 (cytochrome P450, family 2, subfamily j, polypeptide 6): resistance, ISO PMID:17429317
- Ldlr (low density lipoprotein receptor): ISO from ClinVar PMID:10422804; ISO from CTD PMID:9430375
- Scarb1 (scavenger receptor class B, member 1): IMP PMID:15967843
- Itgam (integrin alpha M): exacerbates, ISO PMID:20876457
- Pon2 (paraoxonase 2): susceptibility, ISO PMID:9443862
- Apoa4 (apolipoprotein A-IV): susceptibility, ISO PMID:12676816
- Adrb2 (adrenergic receptor, beta 2): susceptibility, ISO PMID:12682000
- F13a1 (coagulation factor XIII, A1 subunit): ISO PMID:11391716
- Ggt1 (gamma-glutamyltransferase 1): ISO PMID:16772340
- Mgp (matrix Gla protein): susceptibility, ISO PMID:16973975
- Il1b (interleukin 1 beta): ISO PMID:15379752
- Fto (FTO alpha-ketoglutarate dependent dioxygenase): ISO PMID:26555680
- Cx3cr1 (C-X3-C motif chemokine receptor 1): ISO from CTD; ISO from OMIM; ISO PMID:11532900; 1 more
- Cd36 (CD36 molecule): ISO from CTD; ISO from OMIM; ISO PMID:18067591; 1 more
- Mlxipl (MLX interacting protein-like): susceptibility, ISO PMID:29848931
- Plau (plasminogen activator, urokinase): ISO from CTD PMID:1730212
- Hspa1a (heat shock protein family A (Hsp70) member 1A): ISO PMID:19333379
- Phactr1 (phosphatase and actin regulator 1): susceptibility, ISO PMID:22152955
- Pcsk9 (proprotein convertase subtilisin/kexin type 9): susceptibility, ISO PMID:16554528
- Mir17hg (Mir17 host gene (non-protein coding)): ISO from CTD PMID:28869590

Shown not to apply (7):
- Agtr1a : no association, ISO PMID:9857918
- Apoa4 : no association, ISO PMID:9013087
- Apoc3 : no association, ISO PMID:16321685
- Itga2 (integrin alpha 2)
- Kcnj8 (potassium inwardly-rectifying channel, subfamily J, member 8)
- Phactr1 : no association, ISO PMID:28287809
- Pon1 : no association, ISO PMID:15214960
